Structure: gastrocnemius muscle
Species: Mus musculus
Database: Alliance of Genome Resources curated wild-type expression
Identifier: EMAPA:35375
Parent terms: is a triceps surae muscle
Aspect: anatomical structure

Genes expressed here (113):
- Mir30c-1 (microRNA 30c-1): (TS28, RT-PCR) PMID:25689854
- Smtnl1 (smoothelin-like 1): (TS28, western) PMID:18310078
- Eno1 (enolase 1, alpha non-neuron): (TS28, RNA in situ) PMID:1525038
- Eno3 (enolase 3, beta muscle): (TS28, RNA in situ) PMID:1525038
- Lmnb1 (lamin B1): (TS28, western) PMID:27597886
- Clasp1 (CLIP associating protein 1): (TS28, RT-PCR) PMID:28826478; (TS27, RT-PCR) PMID:28826478
- Ankrd2 (ankyrin repeat domain 2): (TS28, RT-PCR) PMID:10873377
- Ndufa9 (NADH:ubiquinone oxidoreductase subunit A9): (TS28, western) PMID:27597886
- Mir486 (microRNA 486): (TS28, northern) PMID:20142475
- Vcp (valosin containing protein): (TS28, western) PMID:29719249
- Cfap276 (cilia and flagella associated protein 276): (TS28, western) PMID:31199454; (TS28, RT-PCR) PMID:31199454
- Vgll3 (vestigial like family member 3): (TS28, RT-PCR) PMID:19118645
- Wfikkn1 (WAP, FS, Ig, KU, and NTR-containing protein 1): (TS28, RT-PCR) PMID:31960486
- Rbp1 (retinol binding protein 1, cellular): (TS28, northern) PMID:11022035
- Nr3c1 (nuclear receptor subfamily 3, group C, member 1): (TS28, RT-PCR) PMID:30698747
- Nrip1 (nuclear receptor interacting protein 1): (TS28, western) PMID:36927960; (TS28, RT-PCR) PMID:36927960
- Perm1 (PPARGC1 and ESRR induced regulator, muscle 1): (TS28, western) PMID:34029594
- Chrna1 (cholinergic receptor nicotinic alpha 1 subunit): (TS28, RT-PCR) PMID:26115514
- Mir30a (microRNA 30a): (TS28, RT-PCR) PMID:25689854
- Aldoa (aldolase A, fructose-bisphosphate): (TS27, RNA in situ) PMID:1728594; (TS28, RNA in situ) PMID:1728594
- Ppp3cc (protein phosphatase 3, catalytic subunit, gamma isoform): (TS28, RT-PCR) PMID:28826478; (TS27, RT-PCR) PMID:28826478
- Igf2bp1 (insulin-like growth factor 2 mRNA binding protein 1): (TS28, western) PMID:21576258
- Klhl41 (kelch-like 41): (TS28, northern) PMID:28826497; (TS28, RT-PCR) PMID:28826497
- Sox6 (SRY (sex determining region Y)-box 6): (TS28, western) PMID:16124007; (TS28, northern) PMID:16124007
- Myl6 (myosin, light polypeptide 6, alkali, smooth muscle and non-muscle): (TS28, western) PMID:8207020
- Mbnl2 (muscleblind like splicing factor 2): (TS28, RT-PCR) PMID:22846424; (TS28, western) PMID:28826478; 1 more
- Kirrel1 (kirre like nephrin family adhesion molecule 1): (TS28, RT-PCR) PMID:19470472
- Nefm (neurofilament, medium polypeptide): (TS28, immunohistochemistry) PMID:20830809
- Foxj3 (forkhead box J3): (TS28, RT-PCR) PMID:19914232
- Spock1 (sparc/osteonectin, cwcv and kazal-like domains proteoglycan 1): (TS28, immunohistochemistry) PMID:10842087
- Pelo (pelota mRNA surveillance and ribosome rescue factor): (TS28, western) PMID:30707697
- Myl2 (myosin, light polypeptide 2, regulatory, cardiac, slow): (TS28, western) PMID:8207020; (TS28, RT-PCR) PMID:8207020
- Myh1 (myosin, heavy polypeptide 1, skeletal muscle, adult): (TS28, immunohistochemistry) PMID:29758057; (TS28, RT-PCR) PMID:12547197
- Crkl (Crk like proto-oncogene, adaptor protein): (TS26, immunohistochemistry) PMID:21041412
- Arglu1 (arginine and glutamate rich 1): (TS28, RT-PCR) PMID:30698747
- Hmcn2 (hemicentin 2): (TS28, immunohistochemistry) PMID:36007682
- Col28a1 (collagen, type XXVIII, alpha 1): (TS28, immunohistochemistry) PMID:20830809
- Mbnl1 (muscleblind like splicing regulator 1): (TS28, western) PMID:28826478; (TS28, western) PMID:22846424; 1 more
- Stac3 (SH3 and cysteine rich domain 3): (TS28, RT-PCR) PMID:23818578; (TS28, RT-PCR) PMID:23626854
- Myoz1 (myozenin 1): (TS28, RNA in situ) PMID:11114196
- Trim72 (tripartite motif-containing 72): (TS28, immunohistochemistry) PMID:20139895
- Ctnna1 (catenin alpha 1): (TS28, immunohistochemistry) PMID:9638336; (TS27, immunohistochemistry) PMID:9638336
- Scpep1 (serine carboxypeptidase 1): (TS28, western) PMID:16461364
- Vma21 (VMA21 vacuolar H+-ATPase homolog (S. cerevisiae)): (TS28, western) PMID:37756622; (TS28, RT-PCR) PMID:37756622
- Ttn (titin): (TS28, RT-PCR) PMID:32900999; (TS28, western) PMID:32900999
- Abcc9 (ATP-binding cassette, sub-family C member 9): (TS28, RT-PCR) PMID:28826478; (TS27, RT-PCR) PMID:28826478
- Myl3 (myosin, light polypeptide 3): (TS28, RNA in situ) PMID:1525038
- Nfix (nuclear factor I/X): (TS28, RT-PCR) PMID:22846424
- Rock1 (Rho-associated coiled-coil containing protein kinase 1): (TS28, northern) PMID:17606625; (TS28, RT-PCR) PMID:17606625
- Myh7b (myosin, heavy chain 7B, cardiac muscle, beta): (TS28, RT-PCR) PMID:20154144
- Mymx (myomixer, myoblast fusion factor): (TS28, western) PMID:28569755
- Lamc1 (laminin, gamma 1): (TS28, immunohistochemistry) PMID:36007682
- Cox4i1 (cytochrome c oxidase subunit 4I1): (TS28, western) PMID:27597886
- Csrp3 (cysteine and glycine-rich protein 3): (TS24, RNA in situ) PMID:22972626
- Celf2 (CUGBP, Elav-like family member 2): (TS27, western) PMID:28826478; (TS28, western) PMID:28826478
- Chrne (cholinergic receptor, nicotinic, epsilon polypeptide): (TS28, RT-PCR) PMID:26115514
- Mettl21c (methyltransferase 21C, AARS1 lysine): (TS28, knock-in reporter) PMID:29719249; (TS28, western) PMID:29719249
- Atp2a1 (ATPase, Ca++ transporting, cardiac muscle, fast twitch 1): (TS28, RT-PCR) PMID:32086392; (TS28, RT-PCR) PMID:25640239; 1 more
- Myo18b (myosin XVIIIb): (TS28, RT-PCR) PMID:12547197
- Ppp3ca (protein phosphatase 3, catalytic subunit, alpha isoform): (TS27, RT-PCR) PMID:28826478; (TS28, RT-PCR) PMID:28826478
- Six1 (sine oculis-related homeobox 1): (TS28, immunohistochemistry) PMID:27597886; (TS26, immunohistochemistry) PMID:27597886; 1 more
- Myh7 (myosin, heavy polypeptide 7, cardiac muscle, beta): (TS26, immunohistochemistry) PMID:27597886; (TS28, immunohistochemistry) PMID:21948713; 1 more
- Rcan1 (regulator of calcineurin 1): (TS28, knock-in reporter) PMID:12515860
- Mir30b (microRNA 30b): (TS28, RT-PCR) PMID:25689854
- Hbs1l (Hbs1-like (S. cerevisiae)): (TS28, western) PMID:30707697
- Mrln (myoregulin): (TS28, RT-PCR) PMID:25640239
- Chrnd (cholinergic receptor, nicotinic, delta polypeptide): (TS28, RT-PCR) PMID:26115514
- Acta1 (actin alpha 1, skeletal muscle): (TS28, western) PMID:16124007
- Hk2 (hexokinase 2): (TS28, western) PMID:27597886
- Sln (sarcolipin): (TS28, western) PMID:22411552
- Dmd (dystrophin, muscular dystrophy): (TS26, immunohistochemistry) PMID:27597886; (TS28, immunohistochemistry) PMID:27436578; 3 more
- Pdlim7 (PDZ and LIM domain 7): (TS28, RT-PCR) PMID:28826478; (TS27, RT-PCR) PMID:28826478
- Ankk1 (ankyrin repeat and kinase domain containing 1): (TS28, immunohistochemistry) PMID:29758057
- Celf1 (CUGBP, Elav-like family member 1): (TS28, western) PMID:28826478; (TS27, western) PMID:28826478; 1 more
- Uqcrc1 (ubiquinol-cytochrome c reductase core protein 1): (TS28, western) PMID:27597886
- Alkbh1 (alkB homolog 1, histone H2A dioxygenase): (TS26, RT-PCR) PMID:33529710; (TS28, RT-PCR) PMID:33529710; 4 more
- Hif1an (hypoxia-inducible factor 1, alpha subunit inhibitor): (TS28, western) PMID:20399150
- Ldb3 (LIM domain binding 3): (TS28, RT-PCR) PMID:32086392; (TS28, RT-PCR) PMID:28826478; 2 more
- Ckm (creatine kinase, muscle): (TS24, RNA in situ) PMID:22972626
- Mir30c-2 (microRNA 30c-2): (TS28, RT-PCR) PMID:25689854
- Chrng (cholinergic receptor, nicotinic, gamma polypeptide): (TS28, RT-PCR) PMID:26115514
- Igf2bp2 (insulin-like growth factor 2 mRNA binding protein 2): (TS28, western) PMID:21576258
- Ppp3cb (protein phosphatase 3, catalytic subunit, beta isoform): (TS27, RT-PCR) PMID:28826478; (TS28, RT-PCR) PMID:28826478
- Stx1b (syntaxin 1B): (TS28, immunohistochemistry) PMID:27418600; (TS27, immunohistochemistry) PMID:27418600
- Slc2a4 (solute carrier family 2 (facilitated glucose transporter), member 4): (TS28, western) PMID:27597886
- Nid2 (nidogen 2): (TS28, immunohistochemistry) PMID:36007682
- Ctnnb1 (catenin beta 1): (TS28, immunohistochemistry) PMID:9638336; (TS27, immunohistochemistry) PMID:9638336
- Crk (Crk proto-oncogene, adaptor protein): (TS26, immunohistochemistry) PMID:21041412
- Cacna2d1 (calcium channel, voltage-dependent, alpha2/delta subunit 1): (TS27, RT-PCR) PMID:28826478; (TS28, RT-PCR) PMID:28826478
- Rbp7 (retinol binding protein 7, cellular): (TS28, northern) PMID:11022035
- Myh2 (myosin, heavy polypeptide 2, skeletal muscle, adult): (TS28, immunohistochemistry) PMID:27597886; (TS28, immunohistochemistry) PMID:29758057
- Rtn4 (reticulon 4): (TS28, RT-PCR) PMID:27418600; (TS28, western) PMID:27418600
- Synpo2l (synaptopodin 2-like): (TS28, RT-PCR) PMID:21948713; (TS28, immunohistochemistry) PMID:21948713
- Slc25a4 (solute carrier family 25 (mitochondrial carrier, adenine nucleotide translocator), member 4): (TS28, northern) PMID:9207786; (TS28, western) PMID:9207786
- Myl7 (myosin, light polypeptide 7, regulatory): (TS28, RT-PCR) PMID:8207020
- Mir499 (microRNA 499): (TS28, northern) PMID:20154144
- Jup (junction plakoglobin): (TS28, immunohistochemistry) PMID:9638336; (TS27, immunohistochemistry) PMID:9638336
- Chrnb1 (cholinergic receptor nicotinic beta 1 subunit): (TS28, RT-PCR) PMID:26115514
- Stim1 (stromal interaction molecule 1): (TS28, western) PMID:22411552
- Rock2 (Rho-associated coiled-coil containing protein kinase 2): (TS28, RT-PCR) PMID:17606625; (TS28, northern) PMID:17606625
- Actn2 (actinin alpha 2): (TS28, western) PMID:28826478; (TS27, western) PMID:28826478
- Cav3 (caveolin 3): (TS28, immunohistochemistry) PMID:20139895
- Atp5f1a (ATP synthase F1 subunit alpha): (TS28, western) PMID:27597886
- Mstn (myostatin): (TS28, northern) PMID:9139826; (TS25, RNA in situ) PMID:37047606; 1 more
- Myog (myogenin): (TS28, RT-PCR) PMID:8294401
- Myh4 (myosin, heavy polypeptide 4, skeletal muscle): (TS28, immunohistochemistry) PMID:29758057; (TS28, RT-PCR) PMID:12547197
- Mki67 (antigen identified by monoclonal antibody Ki 67): (TS27, immunohistochemistry) PMID:36347940; (TS28, immunohistochemistry) PMID:36347940
- Tcf19 (transcription factor 19): (TS28, RT-PCR) PMID:23860123
- Clcn1 (chloride channel, voltage-sensitive 1): (TS28, RT-PCR) PMID:22846424
- Zfp106 (zinc finger protein 106): (TS27, RT-PCR) PMID:27418600; (TS28, knock-in reporter) PMID:27418600; 2 more
- Stx1a (syntaxin 1A (brain)): (TS28, immunohistochemistry) PMID:27418600; (TS27, immunohistochemistry) PMID:27418600
- Slc25a5 (solute carrier family 25 (mitochondrial carrier, adenine nucleotide translocator), member 5): (TS28, northern) PMID:9207786; (TS28, western) PMID:9207786
- Gys1 (glycogen synthase 1, muscle): (TS28, western) PMID:27597886
